Organism: Saccharomyces cerevisiae S288C
Source: Alliance of Genome Resources disease annotations
Evidence codes: ISS sequence or structural similarity

Associated genes (2):
- MSB3 (Rab GTPase-activating protein MSB3): implicated, ISS based on USP6NL (Hsa) PMID:14521938
- MSB4 (Rab GTPase-activating protein MSB4): implicated, ISS based on USP6NL (Hsa) PMID:14521938

Disease: Ewing sarcoma
A connective tissue cancer that has material basis in neural crest cells derives from undeveloped, undifferentiated neuroectoderm.
Identifier: DOID:3369
Synonyms: ES; Ewing's family localized tumor; Ewing's Sarcoma; Ewing's sarcoma/peripheral primitive neuroectodermal tumor; Ewing's Tumor; Ewings sarcoma
Parent terms: is a sarcoma; is a connective tissue cancer
